fermentative metabolism: increased rate
Saccharomyces cerevisiae S288C, Saccharomyces Genome Database phenotype annotations

Growth with energy derived from fermentation; growth on a fermentable carbon source such as glucose.

Child terms with annotated genes: fermentative metabolism: increased rate (sodium acetate) (1); fermentative metabolism: increased rate (acetic acid) (3); fermentative metabolism: increased rate (galactose) (1); fermentative metabolism: increased rate (glucose) (1)

Genes whose perturbation gives this phenotype (18):
- RCK1 (putative serine/threonine protein kinase RCK1): overexpression, classical genetics PMID:30615911
- URE2 (glutathione peroxidase): null, classical genetics, faster rates of glucose consumption and ethanol production PMID:34152451
- THI4 (thiamine thiazole synthase): overexpression, classical genetics PMID:29997610
- RPN11 (proteasome regulatory particle lid subunit RPN11): unspecified, classical genetics PMID:30963326
- ECM33 (Ecm33p): null, classical genetics PMID:29289724; null, homozygous diploid, Disruption of gene ECM33 in strain EC1118 improves fermentation efficiency in low and adequate nitro PMID:34355770
- ADO1 (adenosine kinase): null, classical genetics, glucose-containing synthetic (20%) | reduced temperature (15 PMID:29921531
- CLN3 (cyclin CLN3): activation, homozygous diploid, increased peak fermentation rate; measured volume of evolved CO2 PMID:21906996
- HSP104 (chaperone ATPase HSP104): overexpression, classical genetics, reduced temperature (13°C) PMID:22835029
- MSN2 (stress-responsive transcriptional activator MSN2): reduction of function, classical genetics PMID:30507007
- HSP26 (chaperone protein HSP26): overexpression, classical genetics, permissive temperature (25°C) PMID:22835029; overexpression, classical genetics, reduced temperature (13°C) PMID:22835029
- TIR2 (putative GPI-anchored mannoprotein): overexpression, classical genetics, permissive temperature (25°C) PMID:22835029; overexpression, classical genetics, reduced temperature (13°C) PMID:22835029
- WHI5 (transcriptional repressor WHI5): null, homozygous diploid, increased peak fermentation rate; measured volume of evolved CO2 PMID:21906996
- TIP1 (putative lipase): overexpression, classical genetics, reduced temperature (13°C) PMID:22835029
- HSP12 (lipid-binding protein HSP12): null, classical genetics PMID:22835029; overexpression, classical genetics, permissive temperature (25°C) PMID:22835029
- NSR1 (Nsr1p): overexpression, classical genetics, permissive temperature (25°C) PMID:22835029; overexpression, classical genetics, reduced temperature (13°C) PMID:22835029
- CSF1 (Csf1p): overexpression, classical genetics, permissive temperature (25°C) PMID:22835029; overexpression, classical genetics, reduced temperature (13°C) PMID:22835029
- TSL1 (trehalose 6-phosphate synthase/phosphatase complex subunit): overexpression, classical genetics PMID:23377879
- HAP4 (transcription factor HAP4): overexpression, classical genetics PMID:29997610

Further genes annotated to more specific terms (5):
ELO1, FPS1, GRR1, JJJ1, RSP5
